Organism: Homo sapiens
Source: miEAA, TransmiR Transcription factors precursor

microRNAs (165):
hsa-mir-10397 hsa-mir-3162 hsa-mir-1245a hsa-mir-4509-1 hsa-mir-571 hsa-mir-625 hsa-let-7d hsa-mir-4296 hsa-mir-1290 hsa-mir-6745 hsa-mir-1262 hsa-mir-3652 hsa-mir-7156 hsa-mir-628 hsa-mir-3944 hsa-mir-583 hsa-mir-8055 hsa-mir-3118-2 hsa-mir-7515 hsa-mir-122b hsa-mir-3136 hsa-mir-2054 hsa-mir-548j hsa-mir-101-1 hsa-mir-16-1
hsa-mir-4647 hsa-mir-4501 hsa-mir-3692 hsa-mir-30c-1 hsa-mir-2114 hsa-mir-4324 hsa-mir-4453 hsa-mir-30e hsa-mir-663a hsa-mir-4778 hsa-mir-4796 hsa-mir-548h-1 hsa-mir-15a hsa-mir-548bb hsa-mir-4454 hsa-mir-7850 hsa-mir-5047 hsa-mir-924 hsa-mir-3134 hsa-mir-3118-3 hsa-mir-100 hsa-mir-7852 hsa-mir-3142 hsa-mir-1343 hsa-mir-3064
hsa-mir-9851 hsa-mir-384 hsa-mir-548v hsa-mir-10396a hsa-mir-1204 hsa-mir-548a-1 hsa-mir-3924 hsa-mir-6842 hsa-mir-1205 hsa-mir-548s hsa-mir-6716 hsa-mir-933 hsa-mir-4264 hsa-mir-922 hsa-mir-206 hsa-mir-1178 hsa-mir-3918 hsa-mir-1268a hsa-mir-4776-1 hsa-mir-3671 hsa-mir-661 hsa-mir-4724 hsa-mir-125b-1 hsa-mir-592 hsa-mir-6074
hsa-mir-4642 hsa-mir-10523 hsa-mir-1270 hsa-mir-4749 hsa-let-7a-2 hsa-mir-548ac hsa-mir-664a hsa-mir-4433a hsa-mir-617 hsa-mir-568 hsa-mir-99a hsa-mir-1207 hsa-mir-504 hsa-mir-548aj-2 hsa-mir-605 hsa-mir-1236 hsa-mir-4718 hsa-mir-4509-3 hsa-mir-4727 hsa-mir-2682 hsa-mir-3655 hsa-mir-636 hsa-let-7c hsa-mir-3120 hsa-mir-4731
hsa-mir-3975 hsa-mir-5579 hsa-mir-4704 hsa-mir-5690 hsa-mir-6885 hsa-mir-553 hsa-mir-10522 hsa-mir-7975 hsa-mir-6512 hsa-mir-4686 hsa-mir-6075 hsa-mir-548am hsa-mir-6506 hsa-mir-548az hsa-mir-766 hsa-mir-920 hsa-mir-8082 hsa-mir-548f-4 hsa-mir-6736 hsa-mir-4509-2 hsa-let-7f-1 hsa-mir-4685 hsa-mir-4729 hsa-mir-4300 hsa-mir-4268
hsa-mir-30b hsa-mir-4721 hsa-mir-3152 hsa-mir-4709 hsa-mir-4801 hsa-mir-6754 hsa-mir-3150a hsa-mir-1321 hsa-mir-548ar hsa-mir-3118-1 hsa-mir-4799 hsa-mir-4504 hsa-mir-588 hsa-mir-548h-5 hsa-mir-3183 hsa-mir-3929 hsa-mir-6738 hsa-let-7a-1 hsa-mir-508 hsa-mir-137 hsa-mir-564 hsa-mir-6082 hsa-mir-7856 hsa-mir-6739 hsa-mir-10526
hsa-mir-645 hsa-mir-3648-2 hsa-mir-4644 hsa-mir-576 hsa-mir-4486 hsa-mir-4667 hsa-mir-6514 hsa-mir-942 hsa-mir-548ax hsa-mir-125b-2 hsa-mir-3606 hsa-mir-3160-2 hsa-mir-4297 hsa-mir-4759 hsa-mir-1206

microRNA set: DUX4
